T cell homeostasis (GO:0043029)
Homo sapiens, miEAA, GO Annotations indirect mature

microRNAs (331):
hsa-miR-889-3p, hsa-miR-1284, hsa-miR-584-5p, hsa-miR-630, hsa-miR-188-5p, hsa-miR-4690-3p, hsa-miR-153-5p, hsa-miR-22-5p, hsa-miR-146a-5p, hsa-miR-3650, hsa-miR-7703, hsa-miR-5190, hsa-miR-577, hsa-miR-4458, hsa-miR-548c-3p, hsa-miR-4795-3p, hsa-let-7f-5p, hsa-miR-411-5p, hsa-miR-202-3p, hsa-miR-5583-3p, hsa-let-7i-5p, hsa-miR-4465, hsa-miR-5683, hsa-miR-6807-5p, hsa-miR-4524a-3p,
hsa-miR-934, hsa-miR-29a-5p, hsa-miR-570-3p, hsa-miR-4670-3p, hsa-miR-6779-5p, hsa-miR-20a-5p, hsa-miR-4495, hsa-miR-1297, hsa-miR-27a-3p, hsa-miR-380-3p, hsa-miR-3152-3p, hsa-miR-455-3p, hsa-miR-670-5p, hsa-miR-429, hsa-miR-3924, hsa-miR-4319, hsa-miR-548g-3p, hsa-miR-378j, hsa-let-7b-5p, hsa-miR-7106-5p, hsa-miR-181b-5p, hsa-miR-590-3p, hsa-miR-6504-3p, hsa-miR-223-5p, hsa-miR-4777-5p,
hsa-miR-4528, hsa-miR-3684, hsa-miR-1255b-5p, hsa-miR-6764-5p, hsa-miR-1-3p, hsa-miR-3149, hsa-miR-589-5p, hsa-miR-5011-5p, hsa-miR-6079, hsa-miR-3156-3p, hsa-miR-4433b-5p, hsa-miR-1255a, hsa-miR-3689d, hsa-miR-1244, hsa-miR-335-3p, hsa-miR-548ah-5p, hsa-miR-504-5p, hsa-miR-7-5p, hsa-miR-4292, hsa-miR-4283, hsa-miR-4432, hsa-miR-526b-3p, hsa-miR-1224-3p, hsa-miR-224-3p, hsa-miR-6780a-5p,
hsa-miR-5697, hsa-miR-140-3p, hsa-miR-3138, hsa-miR-1307-3p, hsa-miR-29b-1-5p, hsa-miR-665, hsa-miR-6499-3p, hsa-miR-33a-3p, hsa-miR-650, hsa-miR-505-5p, hsa-miR-3129-3p, hsa-miR-6875-3p, hsa-miR-143-5p, hsa-miR-545-3p, hsa-miR-3691-3p, hsa-miR-193a-3p, hsa-miR-3692-3p, hsa-miR-4705, hsa-miR-555, hsa-miR-4309, hsa-miR-106a-5p, hsa-miR-622, hsa-miR-4307, hsa-miR-504-3p, hsa-miR-125a-5p,
hsa-miR-6808-5p, hsa-miR-6791-5p, hsa-miR-5583-5p, hsa-miR-519c-5p, hsa-miR-522-3p, hsa-miR-523-5p, hsa-miR-200c-3p, hsa-miR-1915-3p, hsa-miR-331-3p, hsa-miR-4273, hsa-miR-1273h-5p, hsa-miR-6839-5p, hsa-miR-3689c, hsa-miR-6742-3p, hsa-miR-190a-3p, hsa-miR-4308, hsa-miR-1827, hsa-miR-1279, hsa-miR-941, hsa-miR-198, hsa-miR-6083, hsa-miR-548as-3p, hsa-miR-4480, hsa-miR-6074, hsa-miR-218-2-3p,
hsa-miR-3675-5p, hsa-miR-4775, hsa-miR-4649-3p, hsa-miR-4796-3p, hsa-miR-186-5p, hsa-miR-185-3p, hsa-miR-34b-3p, hsa-miR-4638-5p, hsa-miR-4656, hsa-miR-6785-5p, hsa-miR-5007-3p, hsa-miR-576-3p, hsa-miR-4327, hsa-miR-6134, hsa-miR-4316, hsa-miR-216a-5p, hsa-miR-5692a, hsa-miR-4732-3p, hsa-miR-940, hsa-miR-499a-5p, hsa-miR-671-5p, hsa-miR-660-5p, hsa-miR-335-5p, hsa-miR-3612, hsa-miR-4520-3p,
hsa-miR-6750-3p, hsa-miR-4425, hsa-miR-15b-5p, hsa-miR-5584-5p, hsa-miR-548av-3p, hsa-miR-519b-5p, hsa-miR-20b-5p, hsa-miR-106b-5p, hsa-miR-4517, hsa-let-7d-5p, hsa-miR-6744-5p, hsa-miR-3185, hsa-miR-345-3p, hsa-miR-6840-3p, hsa-miR-522-5p, hsa-miR-5580-3p, hsa-miR-26a-5p, hsa-miR-624-3p, hsa-miR-8087, hsa-miR-26b-5p, hsa-miR-96-3p, hsa-miR-3688-3p, hsa-miR-186-3p, hsa-miR-5698, hsa-miR-98-5p,
hsa-miR-17-5p, hsa-miR-587, hsa-miR-1185-1-3p, hsa-miR-6750-5p, hsa-miR-8071, hsa-miR-1185-2-3p, hsa-miR-518f-5p, hsa-miR-107, hsa-miR-6516-5p, hsa-miR-3689a-3p, hsa-miR-3691-5p, hsa-miR-3662, hsa-miR-511-3p, hsa-miR-548ai, hsa-miR-519a-5p, hsa-miR-1910-3p, hsa-miR-4793-3p, hsa-miR-568, hsa-miR-513c-5p, hsa-miR-514b-5p, hsa-miR-2116-5p, hsa-miR-92a-3p, hsa-let-7g-5p, hsa-miR-488-5p, hsa-miR-548ag,
hsa-miR-5700, hsa-miR-6828-5p, hsa-miR-1255b-2-3p, hsa-miR-218-5p, hsa-miR-208b-3p, hsa-miR-7705, hsa-miR-570-5p, hsa-miR-361-3p, hsa-miR-518d-5p, hsa-miR-31-5p, hsa-let-7f-2-3p, hsa-miR-1537-3p, hsa-miR-411-3p, hsa-miR-21-5p, hsa-miR-146b-5p, hsa-miR-181a-5p, hsa-miR-1825, hsa-miR-643, hsa-miR-4738-3p, hsa-miR-6739-3p, hsa-miR-3133, hsa-miR-641, hsa-miR-548ba, hsa-miR-9500, hsa-miR-210-3p,
hsa-miR-3198, hsa-miR-7973, hsa-miR-1247-3p, hsa-miR-6851-5p, hsa-miR-103a-3p, hsa-miR-5591-3p, hsa-miR-125b-5p, hsa-miR-155-5p, hsa-miR-6822-5p, hsa-miR-6893-5p, hsa-miR-4305, hsa-miR-6861-5p, hsa-miR-6779-3p, hsa-miR-4677-5p, hsa-miR-7160-5p, hsa-miR-193b-3p, hsa-miR-526a-5p, hsa-miR-4744, hsa-miR-4445-5p, hsa-miR-6866-3p, hsa-miR-8076, hsa-miR-181d-5p, hsa-miR-93-5p, hsa-miR-1178-3p, hsa-miR-3689b-3p,
hsa-miR-4728-5p, hsa-miR-888-5p, hsa-miR-7161-5p, hsa-miR-6869-5p, hsa-miR-548u, hsa-miR-379-3p, hsa-miR-200b-3p, hsa-miR-8081, hsa-miR-5685, hsa-miR-519d-3p, hsa-miR-4768-3p, hsa-miR-18a-3p, hsa-miR-222-3p, hsa-miR-92a-1-5p, hsa-miR-6500-3p, hsa-miR-3609, hsa-miR-4509, hsa-miR-4489, hsa-miR-323a-3p, hsa-miR-448, hsa-miR-4438, hsa-miR-6788-5p, hsa-miR-1298-5p, hsa-miR-552-5p, hsa-miR-149-3p,
hsa-miR-4699-3p, hsa-miR-6511a-5p, hsa-miR-4716-5p, hsa-miR-188-3p, hsa-miR-4735-5p, hsa-miR-30c-1-3p, hsa-miR-4714-3p, hsa-miR-1260b, hsa-miR-520c-5p, hsa-miR-4695-3p, hsa-miR-122-5p, hsa-miR-7153-5p, hsa-miR-3169, hsa-miR-4694-3p, hsa-miR-1294, hsa-miR-6883-5p, hsa-miR-887-5p, hsa-miR-128-3p, hsa-miR-4500, hsa-miR-758-5p, hsa-miR-518e-5p, hsa-miR-8084, hsa-miR-892b, hsa-let-7c-5p, hsa-miR-4661-3p,
hsa-miR-4722-5p, hsa-miR-3617-5p, hsa-miR-4766-3p, hsa-miR-16-5p, hsa-miR-1260a, hsa-miR-101-5p, hsa-miR-340-3p, hsa-let-7e-5p, hsa-miR-30c-2-3p, hsa-miR-7156-5p, hsa-let-7a-5p, hsa-miR-208a-3p, hsa-miR-7151-3p, hsa-miR-6799-5p, hsa-miR-553, hsa-miR-197-3p, hsa-miR-6502-3p, hsa-miR-2114-5p, hsa-miR-27b-3p, hsa-miR-5186, hsa-miR-7977, hsa-miR-3646, hsa-miR-3620-3p, hsa-miR-3614-5p, hsa-miR-15b-3p,
hsa-miR-30b-3p, hsa-miR-375-3p, hsa-miR-297, hsa-miR-4726-3p, hsa-miR-181c-5p, hsa-miR-3651
